# ethanolamine-phosphate cytidylyltransferase activity

Organism: Canis lupus familiaris
Source: Gene Ontology annotations
Aspect: molecular function
Evidence codes: IBA biological aspect of ancestor; IEA electronic annotation

Catalysis of the reaction: CTP + ethanolamine phosphate = diphosphate + CDP-ethanolamine.

Genes annotated directly (1):
- PCYT2 (phosphate cytidylyltransferase 2, ethanolamine): enables, IEA; IBA

Identifier: GO:0004306
Synonyms: CTP:ethanolamine-phosphate cytidylyltransferase activity; phosphoethanolamine cytidylyltransferase activity
Parent terms: is a cytidylyltransferase activity
